CellMarker Augmented 2021
Organism: Homo sapiens
Source: Enrichr
Each entry lists marker genes of a cell type.

Dopaminergic neuron:Undefined: FOXA2, KCNJ6, NR4A2, TH, LMX1B, SLC6A3
Effector Memory T cell:Peripheral Blood: PTPRC, CD4, CD8A, SELL, CD27
Effector Memory T cell:Undefined: EOMES, PTPRC, SELL, CCR7, KLRG1, CD44, IL7R
Effector T cell:Peripheral Blood: PTPRC, CD4, CD8A, SELL, CD27
Embryonic Stem cell:Embryonic Stem Cell: EPCAM, CDH3, PODXL, CD9, FUT4
Endothelial Progenitor cell:Peripheral Blood: PTPRC, KDR, PECAM1, PROM1, CD34
Endothelial cell:Antecubital Vein: PTPRC, MCAM, ENG, ITGAM, CD34
Endothelial cell:Brain: CDH5, FLT1, VWF, PECAM1, A2M, VCAM1, APOLD1, TM4SF1
Endothelial cell:Fetal Kidney: SLC14A1, PLVAP, KDR, PECAM1, SEMA3G, AQP1
Endothelial cell:Germ: PECAM1, ENG, SELE, VCAM1, CD34
Endothelial cell:Kidney: PLVAP, PTPRB, KDR, PECAM1, VCAM1
Endothelial cell:Muscle: CDH5, NOS3, MCAM, NCAM1, KDR, PECAM1, CD34
Endothelial cell:Peripheral Blood: CDH5, PTPRC, VWF, PECAM1, SELE, PROM1, CD34
Epithelial cell:Breast: MUC1, ALCAM, KIT, KRT18, CDH1, PIP, SMN1, TP63
Epithelial cell:Pancreas: EPCAM, KRT19, CDH1, GCG, INS
Epithelial cell:Prostate: AR, AMACR, KRT18, CDH1, CTNNB1, KRT8, TP63
Erythroblast:Kidney: ALAS2, CA1, HBE1, HBB, AHSP
Follicular Helper (Tfh) T cell:Lymph Node: CXCL13, BCL6, MME, PDCD1, ICOS
GABAergic neuron:Undefined: GABBR2, GABBR1, GAD2, GAD1, SLC6A1
Germinal Center B cell:Undefined: AICDA, PTPRC, BCL6, CD81, IRF8, PAX5, GCSAM, BACH2
Glutamatergic neuron:Undefined: GRIN2B, SLC17A6, SLC17A7, GLUL, GRIN1
Granulocyte-monocyte progenitor:Undefined: PTPRC, FLT3, MME, IL3RA, CD38, CD34
Granulosa cell:Ovarian Follicle: GLDC, GPX3, CHST8, FSHR, MGARP
Hematopoietic Precursor cell:Fetal Liver: PTPRC, GYPA, KIT, IL3RA, CD14, THY1, CD34
Hematopoietic cell:Fetal Liver: PTPRC, GYPA, KIT, IL3RA, PECAM1, CD14, THY1, CD34
Hepatocyte:Undefined: KRT18, ALB, HNF4A, KRT8, AFP
Immune cell:Breast: CD86, PTPRC, CD83, ANPEP, CD209, CD14
Immune cell:Ovary: NCAM1, CD19, CD3G, CD14, CD3E, CD3D, MS4A1
Infiltrated Mononuclear cell:Kidney: ATP6AP2, CD3G, CD3E, CD68, CD3D
Ito Cell (Hepatic Stellate cell):Liver: NGFR, ACTA2, FAP, SYP, LRAT, GFAP
Lake Et al.Science.In4:Brain: PDGFRA, KIT, ADAMTS2, TRPC3, FREM1, MYH11
Lake Et al.Science.In5:Brain: MYB, PDGFD, TXK, TMEM255A, FREM2, TOX, HCRTR2
Lake Et al.Science.In7:Brain: DSP, HPGD, COL24A1, AOX1, STK32B, PLD1
Langerhans cell:Bone Marrow: EPCAM, CDH1, CD207, TACSTD2, CD1A
Limbal Epithelial Stem cell:Limbal Epithelium: CDH5, ALCAM, KIT, MCAM, CXCR4
Liver Progenitor cell:Liver: EPCAM, KRT19, PYGB, KRT7, CD24
Liver Stem cell:Liver: EGF, KRT19, GSTP1, HGF, H19
Luminal Epithelial cell:Breast: MUC1, ANKRD30A, KRT19, KRT18, FLOT2, SYTL2
Luminal progenitor:Breast: EPCAM, KIT, ITGA6, CD24, CD44
Lung Epithelial cell:Lung: SFTPB, ABCA3, MUC1, SFTPC, NAPSA, SLC34A2, LPCAT1
